hpl-2 (Chromobox protein homolog hpl-2)
Caenorhabditis elegans, TransmiR v3, ChIP-seq

Level 1: binding at a predicted promoter (53):
cel-lin-4, cel-mir-1824, cel-mir-1830, cel-mir-1832a, cel-mir-1832b, cel-mir-2208a, cel-mir-2216, cel-mir-2221, cel-mir-230, cel-mir-239a, cel-mir-243, cel-mir-246, cel-mir-249, cel-mir-253, cel-mir-34, cel-mir-35, cel-mir-354, cel-mir-356a, cel-mir-36, cel-mir-37, cel-mir-38, cel-mir-39, cel-mir-40, cel-mir-41, cel-mir-4924,
cel-mir-4929, cel-mir-4930, cel-mir-4935, cel-mir-4936, cel-mir-4937, cel-mir-4938, cel-mir-50, cel-mir-51, cel-mir-52, cel-mir-53, cel-mir-5549, cel-mir-5595, cel-mir-58a, cel-mir-60, cel-mir-73, cel-mir-74, cel-mir-78, cel-mir-794, cel-mir-81, cel-mir-8186-1, cel-mir-8189, cel-mir-8192, cel-mir-8195, cel-mir-82, cel-mir-8200,
cel-mir-8201, cel-mir-8206, cel-mir-84

Level 2: binding at a promoter supported by high-throughput data (15):
- cel-mir-64
- cel-mir-800
- cel-mir-8186-2
- cel-mir-54
- cel-mir-66
- cel-mir-65
- cel-mir-235
- cel-mir-392
- cel-mir-1823
- cel-mir-2215
- cel-mir-229
- cel-mir-47
- cel-mir-55
- cel-let-7
- cel-mir-56
